microRNA set: 3'-5'-exoribonuclease activity
Species: Homo sapiens
Database: miEAA, miRPathDB GO Molecular function mature

microRNAs (3):
- hsa-miR-1307-3p
- hsa-miR-155-5p
- hsa-miR-3146
